Organism: Mus musculus
Source: Alliance of Genome Resources disease annotations
Evidence codes: IEA electronic annotation; TAS traceable author statement

Associated genes (1):
- Trpm1 (transient receptor potential cation channel, subfamily M, member 1): implicated, TAS (Trpm1<nob11>); TAS (Trpm1<rd15>) | implicated via orthology, IEA based on TRPM1 (Hsa)

Disease: congenital stationary night blindness 1C
A congenital stationary night blindness characterized by autosomal recessive that has material basis in homozygous or compound heterozygous mutation in the TRPM1 gene on chromosome 15q13-q14.
Identifier: DOID:0110867
Synonyms: congenital stationary night blindness 1C autosomal recessive; congenital stationary night blindness, type 1C; CSNB1C; CSNB, complete, autosomal recessive; TRPM1-related condition; TRPM1-RELATED DISORDERS
Parent terms: is a congenital stationary night blindness; is a autosomal recessive disease
